Set: cardiac muscle cell proliferation (GO:0060038)
Species: Danio rerio
Database: FishEnrichr library GO Biological Process GeneRIF Predicted zscore
Set type: genes predicted for the term from their co-expression with genes already linked to it

Genes (92):
gsk3ba gli2a kdrl kdr ltbp3 eng notch1b plod1a igf2bp1 kank3 heg1 myo18ab cavin1b foxc1a cav1 spry4 meis1b cd2ap vclb cemip2 flt1 cdh2 tfap2c tbx20 jam3b
adgra2 col4a6 col1a1b fgfr2 cdon tie1 mical2a ephb4b col4a5 ism1 piezo1 ccdc80 gna12a tpm4a slit3 pals1a foxc1b klf6a akt2 hmcn2 ahr2 krt8 frem1b slc20a1b zeb1b
ephb4a tgfb3 foxo4 myo1cb dysf col12a1b p4ha2 rock2a igf2b mmp15b rpl5a amotl2a inppl1a bmp10 ppp2r3a mef2ca notch3 erbb2 hspg2 net1 macf1a col12a1a lrp5 il6st myh10
vgll4b dusp6 col18a1a tp53bp2a wnt5b gas6 fbn3 creb3l2 mmp14b sox9a trpv4 lamb1a itgb1a cdh5 yap1 mcamb gata5
